growth factor activity
Homo sapiens, Harmonizome dataset GO Molecular Function Annotations 2023

The function that stimulates a cell to grow or proliferate. Most growth factors have other actions besides the induction of cell growth or proliferation. (Gene Ontology, GO_0008083)

Link: http://amigo.geneontology.org/amigo/term/GO:0008083
Set type: molecular function
Association: gene-molecular function associations from curated gene annotations
Measurement: association by literature curation

Genes (86):
- AGT (angiotensinogen)
- AMBN (ameloblastin)
- AMELX (amelogenin X-linked)
- ANGPTL3 (angiopoietin like 3)
- ARTN (artemin)
- BDNF (brain derived neurotrophic factor)
- CLCF1 (cardiotrophin like cytokine factor 1)
- CLEC11A (C-type lectin domain containing 11A)
- CNTF (ciliary neurotrophic factor)
- CRIPTO (cripto, EGF-CFC family member)
- CRIPTO3 (cripto, EGF-CFC family member 3)
- CSF1 (colony stimulating factor 1)
- CSF3 (colony stimulating factor 3)
- CSH1 (chorionic somatomammotropin hormone 1)
- CSH2 (chorionic somatomammotropin hormone 2)
- CSHL1 (chorionic somatomammotropin hormone like 1)
- CSPG5 (chondroitin sulfate proteoglycan 5)
- CXCL1 (C-X-C motif chemokine ligand 1)
- DKK1 (dickkopf Wnt signaling pathway inhibitor 1)
- EGF (epidermal growth factor)
- ENDOU (endonuclease, poly(U) specific)
- EPGN (epithelial mitogen)
- F2 (coagulation factor II, thrombin)
- FGF1 (fibroblast growth factor 1)
- FGF10 (fibroblast growth factor 10)
- FGF16 (fibroblast growth factor 16)
- FGF17 (fibroblast growth factor 17)
- FGF18 (fibroblast growth factor 18)
- FGF19 (fibroblast growth factor 19)
- FGF2 (fibroblast growth factor 2)
- FGF20 (fibroblast growth factor 20)
- FGF21 (fibroblast growth factor 21)
- FGF22 (fibroblast growth factor 22)
- FGF23 (fibroblast growth factor 23)
- FGF3 (fibroblast growth factor 3)
- FGF4 (fibroblast growth factor 4)
- FGF5 (fibroblast growth factor 5)
- FGF6 (fibroblast growth factor 6)
- FGF7 (fibroblast growth factor 7)
- FGF8 (fibroblast growth factor 8)
- FGF9 (fibroblast growth factor 9)
- GDNF (glial cell derived neurotrophic factor)
- GH1 (growth hormone 1)
- GH2 (growth hormone 2)
- GRN (granulin precursor)
- HBEGF (heparin binding EGF like growth factor)
- HGF (hepatocyte growth factor)
- IGF2 (insulin like growth factor 2)
- IL10 (interleukin 10)
- IL11 (interleukin 11)
- IL12A (interleukin 12A)
- IL12B (interleukin 12B)
- IL2 (interleukin 2)
- IL4 (interleukin 4)
- IL6 (interleukin 6)
- IL7 (interleukin 7)
- INHA (inhibin subunit alpha)
- INHBA (inhibin subunit beta A)
- JAG1 (jagged canonical Notch ligand 1)
- JAG2 (jagged canonical Notch ligand 2)
- LACRT (lacritin)
- LIF (LIF interleukin 6 family cytokine)
- MDK (midkine)
- NGF (nerve growth factor)
- NRG1 (neuregulin 1)
- NRG3 (neuregulin 3)
- NRTN (neurturin)
- NTF3 (neurotrophin 3)
- NTF4 (neurotrophin 4)
- OSGIN1 (oxidative stress induced growth inhibitor 1)
- OSGIN2 (oxidative stress induced growth inhibitor family member 2)
- OSM (oncostatin M)
- PDGFA (platelet derived growth factor subunit A)
- PDGFB (platelet derived growth factor subunit B)
- PGF (placental growth factor)
- PSPN (persephin)
- PTN (pleiotrophin)
- REG1A (regenerating family member 1 alpha)
- TADA2A (transcriptional adaptor 2A)
- TGFA (transforming growth factor alpha)
- TGFB1 (transforming growth factor beta 1)
- THPO (thrombopoietin)
- VEGFA (vascular endothelial growth factor A)
- VEGFB (vascular endothelial growth factor B)
- VEGFC (vascular endothelial growth factor C)
- VEGFD (vascular endothelial growth factor D)
